Organism: Homo sapiens
Source: ChEA3 tissue library, colon
Content: genes co-expressed with the factor in samples of this tissue

Co-expressed genes (300):
MBD3, IRF2BP1, CTBP1, GTPBP6, UCK1, B3GALT6, TSR3, MPG, VPS4A, RBM15B, ERI3, MAF1, PIGQ, CD2BP2, MTCH1, AKT1, NELFB, LRFN4, GNB2, RPL18, AKR7A2, RABL6, ZNF524, ECI1, RPS6KA4,
AGAP3, PPP1R14B, CDC34, IDH3B, AVEN, ZNF768, STK11, UPF1, ARF5, TMEM250, JMJD4, DDX54, RPS11, HRAS, OGFOD3, ITPA, PTDSS2, RNF220, MCRS1, DNLZ, PSMB4, COPRS, NENF, RBM10, KIAA2013,
ATXN7L3, RPL24, EMC10, SLC35B2, SLC25A1, FASTKD4, MRPL54, MEA1, TMEM129, RPL8, RPL19, RPS21, ZCCHC3, RPS8, BTBD2, RPS14, RNF40, STRN4, BTBD6, TMEM203, TMED1, USP5, SNRPB, RPL27, ADPRS,
RMDN3, DPP7, SMG5, PTPA, EDF1, KLF16, PYGO2, ZNHIT2, NIBAN2, ZNF598, PSMD13, FARSA, GMEB2, FPGS, JTB, SSU72, ZBTB42, FN3KRP, DDX28, SDF4, SART1, MRPS26, DVL1, SLC66A2, HIRA,
ABHD16B, VPS26B, RNF187, SLX9, SCRIB, CCDC85B, MRPL28, TATDN2, RCC1L, EIF6, U2AF2, TIGD5, HDGF, RPL7A, MAN1B1, FAM89B, REPIN1, DUS1L, PTPMT1, RALY, PSMA7, BRAT1, FAAP100, DEXI, MON1A,
RPL12, SLC52A2, GPAA1, ABHD12, VPS51, SRSF9, FBL, ALKBH7, C11orf68, DXO, SAMD1, ZMYND19, VPS16, NDUFS6, GTF2F1, PSMD3, RETREG2, EEFSEC, TXNL4A, TSPAN17, RPS20, TOMM6, PRMT6, TAF6L, EIF3G,
RPS19BP1, PPP5C, NUDCD3, TOMM40, RPL30, RPL14, CNP, NOP9, LSM14B, HDHD5, ADAP1, EIF3D, LTAP1, SSNA1, SCYL1, WDR5, SARS2, RPL13A, SSR2, BCAP31, RAB35, PPP1R37, DAZAP1, PRELID1, MOGS,
SENP3, THAP11, NAXD, E2F1, RPS10, FAU, ZNF358, SLC4A2, MRPL9, RING1, RRP7A, APEH, RPS17, TMEM115, RFNG, KIF1C, MRPS34, FAM50A, HNRNPA0, CSNK1G2, ENKD1, TBC1D10B, SEPHS1, SSBP4, MTFP1,
LRRC45, NCAPH2, INAFM1, MAFK, NAA10, AMDHD2, UNC45A, PEX5, UBTF, LAMP1, INTS1, RPS25, MOB2, ATAD3A, MRPL20, HNRNPUL2, NAXE, NDUFB7, RPS12, BOK, VPS37C, ALDH16A1, FBXL19, MARVELD1, RHBDD3,
FBXW5, YTHDF1, MAP2K2, PTGES2, CARS2, MTA2, TALDO1, LRP3, CDK4, TRAF7, ERF, ADCK2, PDF, KLHDC3, GET3, SLC39A3, SELENOO, AXIN1, NR2F6, RPL18A, NGRN, GAS2L1, MLLT1, FZR1, TBCC,
KHDRBS1, OGFR, MRGBP, PPM1G, GID8, TMEM240, ARFGAP2, WDR77, SEC61A1, NR2C2AP, GPKOW, POLR3H, LSM10, TBC1D9B, PPP1R26, ARL6IP4, KAT2A, CH507-9B2.5, NAP1L4, RAB11FIP3, ANAPC2, ITGB1BP1, RPL9P8, HPS6, ALKBH5,
PYURF, CDIPT, EEF1B2, RRP36, C1orf159, ZNF48, VCP, RBM4, IPO13, UBE2Q1, VEGFB, CTB-50L17.10, EEF1D, RPL11, PRPF6, MAPKAP1, PLEKHM2, CD151, PRADC1, USF2, ESRRA, HNRNPF, NFKBIL1, CLPP, SND1

Transcription factor: CENPB (centromere protein B)
